ATP5EP2
Homo sapiens, miEAA, NPInter mature

microRNAs (33):
hsa-miR-105-3p, hsa-miR-148a-3p, hsa-miR-557, hsa-miR-4310, hsa-miR-517-5p, hsa-miR-3132, hsa-miR-200b-3p, hsa-miR-3127-5p, hsa-miR-107, hsa-miR-148b-3p, hsa-miR-622, hsa-miR-455-3p, hsa-miR-517c-3p, hsa-miR-1237-3p, hsa-miR-145-3p, hsa-miR-1248, hsa-miR-374b-3p, hsa-miR-1264, hsa-miR-513b-5p, hsa-miR-4314, hsa-miR-103a-2-5p, hsa-miR-3143, hsa-miR-367-3p, hsa-miR-3192-5p, hsa-miR-498-5p,
hsa-miR-507, hsa-miR-152-3p, hsa-miR-200a-3p, hsa-miR-214-3p, hsa-miR-374a-3p, hsa-miR-744-3p, hsa-miR-1305, hsa-miR-412-3p
